pulmonary tuberculosis
Homo sapiens, Harmonizome dataset DISEASES Text-mining Gene-Disease Association Evidence Scores

A tuberculosis that is a contagious disease located_in lungs. The infection has_symptom fever, has_symptom cough, has_symptom difficulty in breathing, has_symptom inflammatory infiltrations, has_symptom formation of tubercles, has_symptom caseation, has_symptom pleural effusion, and has_symptom fibrosis. (Human Disease Ontology, DOID_2957)

Set type: disease
Association: gene-disease associations from automated text-mining of biomedical literature
Measurement: association by text-mining

Genes (249):
CD4, PTBP2, ADA, SLC11A1, PTBP1, SP110, CRP, ALB, CD79A, TNF, HP, IL2RA, HPR, POMC, TMSB10, ARL6IP5, TIRAP, IL2, HAUS6, VDR, TLR2, IFNGR1, NAT2, IFNG, TBP,
LYZ, PITPNM1, CCL2, ESX1, IL1B, HLA-DRB4, IL10, HSPD1, CP, IL4, FLNC, CXCL10, FAM135B, TGFB1, HLA-A, CD209, P2RX7, HLA-C, TLR6, PGM1, HLA-DRB5, IL12B, KIZ, IL12RB1, TLR1,
REXO2, CXCL8, SERPINA1, IL18, CCL3, RPL13, ANO9, TF, NELFCD, OR5K1, GNLY, CCL13, DYNLRB2, PRF1, TLR4, ALPG, ALPP, ALPL, MYBBP1A, CCL5, ACP1, COX6CP4, OR4F29, IGH, HMCES,
FTH1, AVPR2, F2, OPN5, GLO1, LTA, RSU1, CTSW, FTL, MMP23B, IL6, SFTPA2, BTNL2, L3MBTL1, IL31RA, INS, CXCL9, MRC1, CCR5, MIER1, EREG, CXCR2, CYP2E1, B2M, IFNGR2,
OR10T2, CD27, ALYREF, JTB, GPR148, FOXP3, TREM1, GOT1, NCAM1, MBD1, HRC, RHBDF1, LTF, CSF2, TOX, EDNRA, GOT2, NDUFA5, HLA-DQB3, TES, ERP44, CD38, CFP, TLR8, AKR7A2,
HLA-DRB1, SRSF4, FLNA, FRRS1, NOS2, TNFRSF1B, KLRF1, BANF1, KCND2, SLC35B4, ZFP64, KIR2DL1, RNF139, SFTPA1, MUC1, NUBPL, WDFY2, ACE, IL17A, SMUG1, MYD88, GZMA, CAMP, HLX, ABCB6,
IL1A, G6PD, LEP, TUB, PRTN3, STAM, FGGY, INHA, CD80, FCHSD2, TRIM45, FAT3, PASK, EMC3, IRGM, SLC39A2, CCL1, TLR9, SDHD, CCL4, KIR2DL2, NOD2, IL1RN, HLA-B, CHIT1,
NR2E3, TUBE1, PKP3, PSMB9, OR10A4, CHD8, PXT1, DEFA3, KIR3DL2, SERPINC1, B3GAT1, ACP3, ZNF365, CD5L, HAS1, CCL21, HLA-DQA1, CTSZ, FN1, CXCR1, BLOC1S4, SLC39A8, CD40, MAPRE2, ENO2,
AMIGO2, CD19, MIF, MMP1, AVP, MARCO, PACRG, STAT4, CXCL13, PLS1, PBX2, GCAT, ICAM1, PEPD, LARS1, CDK2AP1, CCR1, CCL11, CD2, FEZF1, LMBR1, MIR197, CD247, SEPTIN6, FEZF2,
KMT2A, KLRB1, PDLIM7, MYBPC1, PDZD4, TP73, TNFRSF21, IRF1, GZMH, SOD2, ZBTB17, TAS1R1, SAA1, TTR, STK39, SLC6A6, IFNL2, IL7R, C4B, ERV3-1, GGT1, PTPN22, CCR7, CASR
